Organism: Homo sapiens
Source: Enrichr library Tissue Protein Expression from ProteomicsDB
Set type: proteins with high abundance in a cell line or tissue by mass spectrometry
Resource: https://www.proteomicsdb.org/

Genes (301):
KCTD19, ZNF329, RGPD8, TNFRSF1A, ZNF425, SLC36A4, SLC35G1, KRT38, FGF17, KRTAP8-1, FBXO8, GPR52, LINC00208, PRAME, OR56A5, ZNF624, GBA1, BCKDHA, PRRG1, CENPL, RBM46, OR5AC2, SHC4, F2RL3, PPP1R27,
TUBA3E, AANAT, CCND3, SLC16A13, PP2D1, SRARP, SOX8, GDNF, PCDHA5, TIRAP, HOXB7, CCNE1, DUSP10, BMP4, MINDY4B, OR13C8, COX6A2, LY6G6F, RGS8, CENPP, MZT2A, LIPT1, RXFP3, KLK15, TAS1R3,
FIRRM, OR52R1, OR2F2, RNF145, CFAP92, NPAS1, ZNF26, SLC22A17, C3P1, NPY5R, PRSS57, POU3F2, TMEM127, TMEM71, CTAGE1, SGCZ, HOXC4, TFPI2, EFCAB7, ANKRD55, BATF2, SHC2, PPP2R3C, ATP5MC1, PCDHGB3,
RHOBTB1, TNFRSF25, PDGFC, POLR2M, RNF26, S100A5, KIAA0319, SYT13, IL7R, RFPL1, C1orf94, SERF1A, DYTN, IL36R, GPANK1, CATSPER4, TRIM16L, FGF21, ZSCAN20, BTG1, C22orf15, SKIL, HENMT1, MIR9-1HG, CIROZ,
TNF, EID2, PCDH10, RCAN1, SNAP91, OR5D13, CFAP90, GCNT2, SIGLEC12, C8orf76, SPTSSB, OR5M3, TOX3, PCDH20, METTL2A, H3-5, KRT83, ZNF501, KCNJ5, CXorf49, E2F3, HARBI1, FAM182A, C1QL4, AVPI1,
KCNRG, TMEM101, UBOX5, KRTAP3-2, ACSM4, NLRP5, MIER2, PLAAT4, PABIR3, ZNF776, CCDC57, OR2B2, FBXW4, ANKFN1, DLX3, FXYD6P3, ZNF471, THAP2, VOPP1, OR52A5, CREB3, TFDP3, PRSS16, IGFBPL1, CNBD1,
ZNF319, GABRA6, BTBD19, F2RL2, CD1D, HDX, MIDN, PTGDR, RBM12B-AS1, CCL7, GPR156, ZXDC, SLC25A34, SIGLEC10, SLC37A1, PGBD2, ZMYND10, DPY19L3, ARRDC4, SLC10A7, C11orf71, EVI2A, FOXQ1, IL9R, ERCC6L2-AS1,
ZNF709, LINC01545, RHOD, ZFP92, OR6K6, GSC2, CHRNB4, MAGEA3, MAGEE2, ID3, ELOVL2, ETV5, NPRL2, PTCRA, ZNF20, CACNA1E, GUSBP1, DPY19L4, ADGRF4, ZFY, RGS5, ZNF44, KRT40, RAB26, ZDHHC16,
DUS4L, TAS1R1, NPSR1, TSPAN32, TMEM14A, AREG, ITGB3BP, CER1, VSX1, SLC66A1LP, SRRD, FOXI1, DEFB125, LTB, IKZF5, PTPRQ, ANP32D, LRFN5, ETV4, CAPSL, TMEM95, TMEM184A, LRFN3, GDF9, SNURFL,
TIGD4, LRRC73, SAMD7, MAGEA11, OLIG2, C15orf61, PIGQ, LCN10, OR8I2, ZPLD1, IL24, GFI1, TUBD1, CABP4, CCL2, SFTA3, ZNF266, EID3, RGMB, ZNF430, MEI4, KRCC1, BIK, RNF187, SIGLEC15,
SPPL3, CYP4A22, DPPA3, MORN1, CLDN9, TMEM86A, POFUT3, KLHL13, BCL6B, LY96, XPA, NLRP3, PRELID3A, C16orf95, PRDM4, ISM1, TYRP1, NLGN2, CNTF, BARX1, TIMM23B, C1QL1, PRELID2, ANKRD9, ILDR1,
OR51V1, TMEM202, SLC22A14, XRCC3, CEACAM20, LMO1, PDE4C, XKR8, CYP11B1, FRAT1, RASD2, LINC00299, OR4K17, SPATA12, SYT9, ZNF134, KCNB1, C5orf52, KRTAP3-3, DAZAP2, POTED, TTC32, XRRA1, C1QTNF12, G0S2,
ZNF805

Gene list: chronic lymphocytic leukemia cell
